# X-linked distal spinal muscular atrophy 3

Organism: Saccharomyces cerevisiae S288C
Source: Alliance of Genome Resources disease annotations
Evidence codes: IEA electronic annotation

A spinal muscular atrophy characterized by slowly progressive atrophy and weakness of distal muscles of hands and feet with absence of cognitive, pyramidal, or sensory impairment that has material basis in homozygous or hemizygous mutation in ATP7A on Xq21.1.

Associated genes (1):
- CCC2 (Cu(2+)-transporting P-type ATPase CCC2): implicated via orthology, IEA based on ATP7A (Hsa), Atp7a (Mmu)

Identifier: DOID:0111196
Synonyms: ATP7A-related distal motor neuropathy; DSMAX; HMNX; SMAX3; X-linked dHMN3; X-linked distal hereditary motor neuronopathy
Parent terms: is a X-linked recessive disease; is a spinal muscular atrophy
